# nephrogenic mesenchyme morphogenesis

Organism: Bos taurus
Source: Gene Ontology annotations
Aspect: biological process
Evidence codes: IEA electronic annotation

The process in which the anatomical structures of a nephrogenic mesenchymal tissue are generated and organized. Nephrogenic mesenchyme is the tissue made up of loosely connected mesenchymal cells in the nephron.

Genes annotated directly (1):
- BMP7 (bone morphogenetic protein 7): involved in, IEA

Identifier: GO:0072134
Parent terms: is a kidney mesenchyme morphogenesis; part of nephrogenic mesenchyme development
